Organism: Mus musculus
Source: miEAA, miRWalk GO mature

microRNAs (24):
mmu-miR-18a-5p, mmu-miR-26a-5p, mmu-miR-136-5p, mmu-miR-17-5p, mmu-miR-216a-5p, mmu-miR-362-5p, mmu-miR-149-5p, mmu-miR-486a-5p, mmu-miR-758-3p, mmu-miR-541-5p, mmu-miR-425-5p, mmu-miR-20a-5p, mmu-miR-7b-5p, mmu-miR-101a-3p, mmu-miR-301b-3p, mmu-miR-340-5p, mmu-miR-19b-3p, mmu-miR-205-5p, mmu-miR-217-5p, mmu-miR-214-3p, mmu-miR-21a-5p, mmu-miR-181a-5p, mmu-miR-709, mmu-let-7b-5p

microRNA set: GO0010975 regulation of neuron projection development
